# cilium

Organism: Homo sapiens
Source: Harmonizome dataset COMPARTMENTS Curated Protein Localization Evidence Scores
Set type: cellular component
Association: protein-cellular component associations by integrating evidence from manual literature curation
Measurement: association by literature curation

A specialized eukaryotic organelle that consists of a filiform extrusion of the cell surface and of some cytoplasmic parts. Each cilium is largely bounded by an extrusion of the cytoplasmic (plasma) membrane, and contains a regular longitudinal array of microtubules, anchored to a basal body. (Gene Ontology, GO_0005929)

Genes (338):
TEKT2, OFD1, CEP19, RPGRIP1L, GNAT2, GNAT1, MACIR, TMEM216, OCRL, PKD2, OXCT2, PRKACA, KIF7, CFAP20, TPGS1, MYO7A, TMEM138, ODF2, PARD3, IFT74, RAB10, B9D1, PKD1L1, UMOD, PDZD7,
TMEM67, SPTBN5, CCSAP, IFT38, EVC, FAM161A, CEP41, DNAH7, DNAH5, DNAH9, GNB1, MKS1, RP1, RP2, DNAH11, PPEF2, PCARE, TTLL6, RPGR, UNC119B, DYNLT4, RHO, TTC8, TBCC, TULP3,
RSPH1, RAB8B, RAB8A, IFT52, POC1B, B9D2, AHI1, DNAI1, SCNN1A, TBC1D7, ARL3, ARL6, PKHD1, RAB15, KIAA0586, LCA5, TMEM237, NPHP1, MYOC, BBS7, BBS4, GLI3, BBS1, BBS9, ARL13B,
POC1A, SEPTIN12, IFT140, ROPN1B, BBS2, RTTN, NPHP3, AKAP4, ODAD1, PKD2L1, TAS2R30, TBC1D30, RSPH4A, TEKT1, PTPN23, TMEM17, PDE4C, TMEM231, IFT122, ABCA4, CPLANE2, IFT57, ROPN1L, SORD, TOPORS,
TSSK1B, CCDC40, IQCB1, PROM1, DHRS3, SPA17, CABYR, DZIP1, CATSPERD, DRC4, GRXCR1, CABS1, PDE6G, GUCA1B, CEP290, GUCA1C, GUCA1A, GNGT1, PGAM4, CROCC, SLC26A6, RP1L1, SEPTIN2, PDE6B, IFT172,
OPN1MW2, GPR161, RAB3IP, KIF27, SMO, MAK, TTLL8, SLC26A3, DZIP1L, DYNC2I2, WDR35, GUCY2D, GUCY2F, CC2D2A, CEP20, PDE6A, CIMAP3, OPN1MW, GRK1, IFT88, WDR19, NAPEPLD, IFT56, PCDH15, TULP1,
GPR142, TCTN1, STRCP1, NHERF1, TTBK2, EVC2, NEK8, STRC, KIF3A, OPN1SW, BBOF1, DNAAF11, OPN1LW, RAB28, RILPL2, TCTN2, RILPL1, ADCY5, ARPC4, CYS1, SSTR3, BBS12, DYNC2I1, ASB14, IFT25,
BEST2, DNAL4, CEP250, ARL2BP, SPAG4, DYNC2LI1, IFT70A, IFT70B, TAS2R4, SPAG16, TTC21B, ANKMY2, SPEF1, DAW1, DNAAF19, IFT27, IFT20, SLC25A31, BBS5, IFT46, CATSPER3, CATSPER2, CATSPER1, ALMS1, TEKT4,
TEKT5, TEKT3, CDK20, IFT22, IFT80, SHANK3, DRC7, PKD1, PROM2, INVS, TTLL9, TTLL4, TTLL5, MCHR1, ENKUR, SPAG6, PAFAH1B1, IFT81, SNTN, TBC1D32, ADCY6, MKKS, SHANK2, TTLL7, SLC9C1,
PSEN2, PSEN1, RSPH9, DNAH14, ANKS6, ELMOD3, DNAH10, IFT54, TTLL11, DNAH12, GNAT3, CASK, ANXA1, GAPDHS, WDR11, NPHP4, MYO5A, KCTD10, RPGRIP1, KLC2, ADCY3, CETN2, RAB27A, NOTCH2, SSNA1,
EZR, ATP2B2, GLIPR1L1, GLI2, GLI1, C2CD3, PTCHD3, CNGA3, CNGA1, SAG, PHLPP2, PDC, PCNT, IQUB, CATSPER4, PACRG, KIF5B, CATSPERB, CATSPERG, TUBG1, PRKCA, EPS15, STOML3, APP, MYO3B,
IRS1, TRPV4, MNS1, PTCH1, KNCN, ARR3, DLD, CACNA1F, HIF1A, CDHR1, NME5, NME7, ACTL7A, CBY1, CAV1, MYRIP, FLACC1, TSPEAR, PKM, RNF38, LDHC, ROM1, DISC1, AK1, PTGS1,
AK2, CYRIB, SUFU, DYNC2H1, FSCB, INHA, LDHA, CNGB3, PCM1, AKAP3, AKAP9, CETN3, PRPH, CETN1, SPAG17, SPEF2, USH1C, GSTM3, CLTB, KLC3, HTR6, NEDD1, SEPTIN4, OAZ3, SLIRP,
AKT1, PGK2, PFKM, NAXE, TSGA10, WHRN, TXNDC8, TXNDC2, KIF3B, ODF4, DRD2, MERTK, PTPRK
